Organism: Rattus norvegicus
Source: Gene Ontology annotations
Aspect: biological process
Evidence codes: IDA direct assay; ISO sequence orthology

Genes annotated directly (2):
- Tpi1 (triosephosphate isomerase 1): involved in, ISO
- Taldo1 (transaldolase 1): involved in, IDA PMID:8477719

Further genes annotated to more specific terms (8):
Rpia Rpe Slc25a10 Shpk Tkt Tpi1l2 Tktl2 Pck1

GO term: glyceraldehyde-3-phosphate metabolic process
The chemical reactions and pathways involving glyceraldehyde-3-phosphate, an important intermediate in glycolysis.
Identifier: GO:0019682
Synonyms: glyceraldehyde 3-phosphate metabolic process; glyceraldehyde 3-phosphate metabolism; glyceraldehyde-3-phosphate metabolism
Parent terms: is a aldehyde metabolic process; is a organophosphate metabolic process; is a carbohydrate derivative metabolic process
Child terms with annotated genes: pentose-phosphate shunt, non-oxidative branch (6); glyceraldehyde-3-phosphate biosynthetic process (5)
